KLF5 (KLF transcription factor 5)
Homo sapiens, ChEA3, ARCHS4 co-expression library

Content: the 300 genes whose expression follows the factor's most closely across public RNA-seq samples

Co-expressed genes (300):
PERP, MISP, B3GNT3, NHSL3, MYH14, TRIM29, PKP3, ST14, AQP3, EHF, CLDN7, FXYD3, ST6GALNAC1, FUT3, POF1B, SERPINB5, MST1R, JUP, SERPINB13, EPS8L2, GJB3, ELF3, TJP3, SLC44A4, ALS2CL,
ATP8B1, TP63, LGALS4, SCNN1A, DSG2, SACK1H, CBLC, SPINT1, MYO5B, IRF6, EPS8L3, PRR15L, CDH17, SERINC2, FAM3D, SDCBP2, KRT20, TSPAN1, DSC3, RAB25, BAIAP2L1, MUC13, CDC42BPG, TSPAN8, CDX1,
PRR15, GPA33, MYO1D, TMEM54, CTNND1, ATP2C2, ITGB4, DSC2, PPL, DSP, RAPGEFL1, GJB2, NECTIN1, CGN, CDH1, PLS1, PLCB3, LSR, SCEL, MPZL2, CLCA1, GALNT3, ARHGEF5, COL17A1, ITGA6,
CLCA2, MALL, LAMB3, CAST, PHGR1, F11R, ELMO3, S100P, TMPRSS4, MYO1A, GJB5, EVPL, GUCY2C, ARHGEF16, ESRP1, CDS1, EPCAM, PKP1, EPPK1, CSTA, PRSS8, GNA11, TMEM45B, FER1L6, ITPR3,
ANXA8, CDHR5, MAL2, EPHA2, ARHGEF34P, MUC20, BICDL2, SEMA4B, FGFBP1, DSG3, TNS4, CHP2, SH3RF2, CES2, EPS8L1, IL20RB, NCCRP1, BTNL3, CDC50B, FERMT1, HHLA2, GPR87, CEACAM5, NET1, AGR2,
MUC1, MEP1A, CLRN3, KRT19, PCDH1, MOGAT2, ANXA8L1, MGAT4B, HSD11B2, CDC42EP5, KIAA1671, ESRP2, ABHD17C, CERS3, WFDC2, ZBTB7C, ADGRF4, ATP12A, GPX2, PROM2, PTPRF, CDHR2, CLCA4, PIGR, CNOT12,
CAPN5, GRHL3, TMC4, SACK1B, LIMA1, LMO7, KRT77, GCNT3, CDH3, RIPK4, TINAGL1, GIPC1, TGM1, CEP170B, TFCP2L1, SLC5A1, CAPN1, CWH43, ESRRA, SLPI, ANO9, BAIAP2L2, IHH, NECTIN4, AMN,
TRIM31, DSG1, ERBB3, PLXNB2, TMIGD1, B4GALNT3, ZNF750, MTMR11, KRT17, CD2AP, CLDN3, NIBAN2, FZD6, ITGA2, SDC4, TNFRSF21, SACK1E, MUC17, GRHL2, HNF4G, ATP1A1, DUOXA1, CELSR1, SI, CD9,
SLC9A3, FLNB, SH3D19, GUCA2A, IFFO2, MUC4, GPRC5A, CRYBG2, ZG16, ACE2, SHROOM3, VIL1, PLEKHS1, GJB4, CYP4F12, SSH3, ETS2, NDRG1, ACTN4, PLCD3, CTNNA1, FOXQ1, TFF3, GNG12, SFN,
SERPINB3, AHNAK2, GLTP, PLEKHA7, HAS3, ALDH1A3, SCNN1B, ENTPD8, MYOF, NHERF4, KIAA1217, LYPD3, SEMA3F, CXCL17, S100A16, PTPRH, PTK6, KRT5, ISX, KRT6A, MAOA, TM9SF3, AADACL2, HR, TRIM15,
SOWAHB, SLK, GGT6, BTNL8, SLC6A19, RBM47, PTPRK, TJP2, ENPEP, CMTM4, CDX2, S100A14, FAM120A, HNF4A, CDKN2B, MUC3A, HKDC1, IL22RA1, CEACAM1, USH1C, NBL1, ACSL5, MEP1B, PLEKHG6, KLK10,
CORO2A, LRP5, REG4, SLC39A5, EZR, PRSS22, ITPKC, SNX33, FABP1, FOSL2, ITGB6, CLDN23, SDC1, ARHGAP23, XPNPEP2, ZBTB7B, TMBIM1, ERN2, DAB2IP, DPEP1, ADAMDEC1, ANPEP, LAMA5, TMEM184A, CAPNS2
